# peptidyl-proline modification (GO:0018208)

Organism: Caenorhabditis elegans
Source: WormEnrichr library GO Biological Process 2018
Set type: genes annotated to a Gene Ontology biological process

Genes (13):
cyn-16, fkb-1, cyn-12, C17G10.1, cyn-4, cyn-5, fkb-8, fkb-6, fkb-2, cyn-3, cyn-15, cyn-10, dpy-18
